Kinase: DYRK4 (dual specificity tyrosine phosphorylation regulated kinase 4)
Organism: Homo sapiens
Source: KEA3, PhosphoSitePlus 2021 library
Content: substrates from PhosphoSitePlus

Substrates (1):
DYRK4
